Organism: Arabidopsis thaliana
Source: AGRIS AtRegNet (part 2 of 2)

DAP-seq targets, PMID 27203113, continued:
AT1G56680, AT5G67010, AT3G51700, AT1G12030, FHY1, CBF4, NAC075, RD19, CKL6, RUG1, AT2G30550, AT3G61550, FBL17, PGP1, AT4G09170, PTB1, AT3G02790, QWRF6, ERF6, KNAT7, LCR10, AKINBETA1, AT2G29810, UP6, AT5G38300,
AT4G26550, ZIP5, AT1G27660, AT5G51260, AT3G49668, Mik, AT5G62720, CIPK16, COR15B, AT1G29660, AT3G15530, OFP7, AT1G37933, AT1G67270, IDD11, AT3G10820, AT4G22770, AT5G18390, AT3G45770, AT1G35560, BBX26, QKY, AT1G06900, ETFBETA, AT3G16300,
AT5G14440, AT4G14746, AT5G38212, FRUCT5, DPBF2, AT1G49170, MYB80, AT5G08580, NPX1, AT1G17030, HSD3, CDKC2, AT2G16405, AT4G26860, MTM1, AT3G57120, AT1G74150, AT3G07565, CYP89A3, AT4G30097, AT1G51910, BLH3, AT3G03890, RCF3, DHNAT2,
SKS2, AT3G19560, AT5G12940, PAM68, AT3G62950, AT1G73430, PREP1, PRX52, AT4G29905, AT4G14301, HRD, AT1G77830, AT5G18780, AT2G08986, AT3G57220, ANK1, HDA6, VAB2, AT2G39980, SERAT1;1, AT3G23450, AT5G54480, AT2G31100, AT1G03260, AT1G47470,
NAT12, KT5, CIPK22, AT3G14670, AT2G47870, AT3G16175, AT2G01220, AT5G01030, AT5G01870, AT1G10880, AT3G43540, NRAMP3, RPT4A, UGT72E2, AT1G24530, AT4G19452, AT5G62865, AT3G05937, AT1G78910, FBS4, AT3G15780, ATP-PRT2, AT1G28695, AT3G21755, AT2G01210,
AT3G43110, AT1G77750, ATPI4K ALPHA, AHL22, AT3G15110, OPT6, ERF38, AT5G15510, AT5G62730, GolS1, WAKL3, RPT6A, MIR777, AT2G36480, BZIP60, AT1G25300, CIPK15, AT2G33180, AT5G61495, AT2G13300, AT1G68360, EXPA8, AT1G04810, MENG, AT5G49700,
AT3G20990, AT4G28890, AT1G15930, AT5G19580, AT1G80130, AT3G62650, ESE3, AT4G35987, AT2G01610, MYB101, AT1G52770, AT5G43590, AT4G08960, AT1G51802, PANC, AT5G67170, AT5G22310, MAPKKK18, AT1G53633, CYP86A8, AT2G26730, AT3G15640, AT4G14661, AT2G41750, AT5G23250,
AT4G26310, AT2G42990, AT3G62870, AT2G04190, AT1G49260, ABCG26, PHB3, CYP78A7, AT5G35170, AT5G63620, AT4G23530, AT4G24370, MAPKKK15, AT2G42290, IMD1, SPL8, AUG7, GXMT1, ABCA4, AT1G68440, AT4G01000, BBX16, AT1G09500, AT5G65570, CSLD4,
AT2G27580, CRF2, AT3G25240, SULTR3;2, FEY, AT1G21580, PYL13, ERF7, AT5G35370, AT3G27250, MLO13, AT1G72600, AT4G29570, AT5G53080, bZIP52, GLY3, SIB1, BZIP25, EMB2369, AT5G15190, AT2G37220, AT5G48360, AT1G30760, SBT4.13, AT5G59940,
AT1G66890, AT5G03775, AT2G01913, AT5G41720, OCT4, ACX2, PS1, LCBK2, AT2G40095, BPC5, JP630, cPT4, GRP7, AT5G60670, FAC1, CKA1, AT5G65990, AT4G03820, BMY2, AT4G24175, AT2G34990, LGT9, AT2G21237, AT1G80325, AT2G25760,
AT1G33250, AT1G21990, OVA9, AT3G26580, VIM1, AT1G06760, TPS11, AT5G22850, MAM1, GAE1, AT4G37520, CYP71A22, PIRL9, AT5G17350, IPT6, AT5G33382, AT4G27880, AT3G08530, AT1G73110, CPK13, SHS1, WOX8, IRE1A, AT5G50860, JMJD5,
AT1G04800, AT3G45755, NDPK2, AT1G21525, AT1G71910, AT3G18310, MYBR1, RAP2.1, XK-2, AT2G31990, AT4G22592, AT2G47550, AT5G65180, PCL1, AT4G37130, sks5, BAG4, AT2G03250, AT1G71850, BIM1, AT1G19460, ADF5, AT5G42250, AT3G12130, AT5G55680,
AT4G24200, MEE59, NTRC, AT4G05090, AT3G50590, GCR1, BLOS1, ATH9, NUDT21, PREP2, AT5G07490, AT5G19100, CHX16, AT5G21110, PME3, AT5G17670, PSBO2, AT4G13000, AT1G23790, AT3G49890, AT2G37530, PME5, AT5G11230, AT5G07315, AT5G13340,
AT3G12050, AT2G46662, EDD1, AT4G16670, AT2G25380, PPDK, PARVUS, AT1G30780, AT1G50270, AT5G18180, NF-YB1, CIPK25, AT5G66050, AT1G15400, ANT, AT1G68200, AT4G37660, AOR, RALF23, AT1G15385, AT1G78230, AT3G26990, AT1G61930, AT2G46300, AT5G22580,
AT1G07160, AT1G62170, AT3G50880, AT3G48240, AGP31, AT4G12060, AT4G18900, AT5G63690, AT1G70350, AT4G35120, AT1G77020, EXLA3, AT5G55893, AT4G19900, AT1G04930, IRT2, AT3G04930, STE1, ACBP2, AT3G41979, AT1G70020, SKOR, 4CL3, AT5G17070, PIP5K2,
SDH2-2, KLCR1, AT4G25410, PRA1.B3, BRXL4, SMP2, AT5G50915, AT4G24860, AT3G49820, ARGAH2, AT1G77730, HVA22K, WRKY53, MAKR2, COL4, AT1G76380, LINC3, FTRA1, AT2G38640, AT3G48510, SDG20, AT4G24970, WRI4, AT2G42040, AT4G11300,
AT1G73020, AT3G06780, AT5G22150, AT1G12330, TCP3, SWEET7, AT1G76600, AT5G24580, AMT1;3, MYB102, GH9A1, AT2G46220, RLP23, AT5G19700, HON4, PIRL2, AT4G02360, AT5G20870, AT5G44060, UMAMIT9, SYNC3, AT3G15800, AT1G08315, NET3A, TRM21,
AT4G25585, HUA1, PMAT2, AT4G16190, UMAMIT2, FLA10, AT5G62150, ABA1, AT1G12810, AT4G38040, AT2G20010, YUC8, AT3G14240, AT4G36520, NCED9, LSP1, AT2G47844, AT4G30230, AT5G30495, AT4G30400, RH8, AT1G45110, AT5G63350, DJ1F, AT4G14970,
AT5G22870, CIPK4, AT5G27690, AT5G59130, AT2G30220, AT4G30150, AT1G32760, ABCI7, AT3G13740, AT5G65900, TAF4B, AT3G49800, AT1G61540, AT4G16980, AT1G30921, AT2G26520, AT1G11360, AT5G26717, AT5G39770, EMB1144, PRA7, AT1G16650, FRB1, AT2G26610, PTAC13,
NF-YB11, BGAL10, AT3G19680, AT5G22530, BEL10, RING, AT5G41400, AT1G79260, ARC5, AT4G29240, SKS6, AT3G27340, NRPD2A, AT4G14820, MGP3, AT1G18940, AT1G78210, CKX4, AT3G54940, ICR1, AT1G33430, AT4G32030, AT1G03560, PLL3, CCD8,
AT1G44830, AT1G78830, AT3G28330, AT5G23870, MYB78, MIR864, AT5G53030, AT4G17810, AT1G34200, ABI2, PLP9, SHN1, AT4G37380, AT2G31210, AT1G01250, FIP2, AT4G02170, MEE26, NAC027, ABCG33, AT3G06880, KUP11, AT3G15920, TBL1, AT1G61260,
AT4G14230, QWRF2, ERD5, AT5G55070, AT3G13780, AT4G39240, AT2G47830, KRP2, NTT, AT4G19220, PYL1, AT3G10986, AT-HSFB2B, AT2G14220, KDR, UGT89B1, AT5G22730, PER64, HOS3-1, AT4G17440, PUP6, AT3G56360, NDT1, AT1G73710, AT5G07090,
AT3G48860, AT5G49140, MAPKKK16, AT1G06240, AT5G27980, TOM22-V, UGT75B2, CIPK23, AT1G51370, AT5G04500, AT2G37370, SR1, AT3G49490, LBD20, AAT, AT5G40660, EMB2421, AT5G46730, AT1G15800, NRT2.7, AT1G53080, AT2G45040, TOC64-III, GT2, TRM27,
NPH3, AT5G03660, SFGH, AT4G07425, AT2G47960, CLT3, AT5G09560, AIP2, AT3G24750, AT5G05450, AT1G02650, AT3G25210, AT3G05160, AT2G25800, AGO3, AT1G23300, AT1G14430, HEC1, AT1G19230, MIR776, AT2G40400, AT1G14910, AT3G09750, AT1G20940, AT5G19050,
AT4G03565, AT2G22590, AT1G10140, XRN2, AT3G13228, DEG1, CYP71B36, THA2, AT5G61550, SESA5, AT5G04170, AT5G14720, AT3G01705, AT1G48610, AIR12, AT2G21130, PIN6, AT4G32020, SRS7, AT1G02700, IDD12, AT3G58660, PROPEP2, ABS2, AT2G24340,
AT3G17830, NFU2, PIP1C, IAGLU, SOB3, NST-K1, AT1G62422, GPAT5, AT3G50340, DPA4, AT2G42080, AT5G55060, AT4G17975, AT4G17680, AT3G04490, MAA3, EMB2766, HB24, LCR5, tny, AT1G19620, TTG2, AT2G28450, ARR3, PSB27,
AT5G01880, HK5, MEF20, CXE20, CHC1, ZPR4, AT2G44735, AT5G51900, CYP77A9, RECQL2, CBF2, PP2C5, AT3G14320, PAP23, SNL4, UBQ6, XTH12, AT2G32600, AT2G47050, AT3G56030, AT3G61678, AT3G10210, SHV2, AT5G41940, CYP89A2,
AT2G18245, AT5G13500, ABCA2, WOX12, AT3G15280, AT2G35430, AT4G32510, MBD7, AT3G59940, AT1G17345, ATGSTF13, GH9B8, AT4G38200, XSP1, CRF12, ATPMEPCRD, PRF1, HKL3, ROS3, BBX13, AT1G62870, AT3G18950, HSF4, AT5G02890, AT2G42650,
AT3G49350, HB4, AT5G16930, AT3G61870, AT5G60760, AT4G10170, AT1G60290, AT1G66780, AT3G01850, AT3G02740, IQD19, CAT5, AT1G22230, AT1G71410, AT4G29630, ADSS, AGP23, HB26, RPH1, CYP79C1, CAMBP25, AT5G42440, AT2G20100, AT3G21352, AT3G10030,
CYP709B2, AT5G62210, TMAC2, AIF1, AT1G21500, AT4G39590, AT5G55610, AT2G04235, AT1G19710, AT2G41130, HMGA, AT1G56145, AT4G29440, AT2G39870, AT5G02090, AT3G53930, AT5G04160, AT3G06665, AT4G04105, MYB109, GRF5, AT3G46280, CYCD1;1, TT5, AT1G63850,
VAR3, AT3G25600, AT5G66580, AT3G05193, AT2G14760, AT3G49640, AT3G51110, WIP3, emb1513, AT4G15620, PI4K GAMMA 1, ACBP4, AT1G03320, AT3G16840, AT5G10130, ABCG19, AT3G51510, AT5G44760, NAC032, AT2G35859, AT1G01180, AT2G02148, AT3G49990, UMAMIT43-psi, MOD1,
CMPG1, AT5G28469, AT1G56423, AT2G10850, MGP2, AT3G07340, AT2G37980, AT1G02110, AT4G09520, AT1G10320, GA2OX2, AT4G36032, HMGS, AT1G61730, AT4G02370, AT1G60590, AT1G30730, NAC049, AT4G26480, AT4G01210, PnsB1, AT3G55760, AT1G29530, AT3G24040, AT1G64450,
AT2G38070, AT1G64107, APS1, AT4G08867, AT1G15830, CCS, DIM1A, FANCM, AT1G04445, TRN2, AT4G18300, AT5G18210, AT5G18320, ABCG4, AT1G72170, LSU2, AT2G14550, AT2G06000, AT3G61340, AT2G17530, AT3G15300, AT1G62981, AT4G01280, AT2G38010, AT2G15630,
MIR156f, AT2G45406, AT3G22968, UGE2, AT4G38825, CRY1, MGT9, AT2G22660, AT3G05990, AT4G16162, EMB1290, BKI1, AT3G60410, Tic22-IV, CRK25, bHLH093, AT4G33467, PLL1, AT1G58060, AT3G18560, AT3G60980, AT5G42950, OTC, AT2G14060, SECE1,
LBD4, GH9C2, AT1G03280, AT5G59210, AT3G44326, PIF3, AT4G16500, AT3G06130, AT5G66070, ZEU1, AT4G03380, ENODL7, AT1G31835, MAPKKK21, AT1G12130, CYP91A2, MYB74, AT3G59068, VPS41, AT5G46610, AT2G26450, PLL5, AT4G37445, ZWI, ORP1A,
AT5G43950, AT5G03110, AT1G19320, AT5G07572, WRKY57, AT1G24350, PUP15, GDPD5, AT4G06550, MAP1D, OBE1, NIC2, AT1G53645, KCO5, AT1G55530, TGA4, AT3G60260, AT4G32460, AT5G38980, DRNL, AT1G42980, AT5G16340, AT2G32415, GLT1, AT2G22600,
MEE9, AT3G55600, CYP94B3, CPSF160, AT3G44240, PTR1, AT1G67590, AT1G29640, RBP45B, AT3G62570, AT1G62790, AT3G15680, AT4G18460, PHS1, AGP21, AT5G20460, AT1G29670, AT1G28650, AT4G40080, AMP1, AT2G15610, AT1G01490, AVP1, AT5G58340, AT1G06710,
AT5G64640, EIF2 GAMMA, AT5G46530, PGA4, AT1G71480, AT5G13720, RAP2.10, MYBL2, AT2G44420, ABO5, WRKY2, HAT9, ERL2, AT1G11930, TIP3;1, AT1G34580, LACS6, AT1G06090, APC6, PAB8, GR, AT3G26770, PUB19, AT3G03240, CNGC4,
AT2G23672, AT1G75770, PAKRP1, AT1G51990, SBTI1.1, ARR4, AT4G14730, AT1G14590, GLP10, APS3, TPX1, AT5G09390, AT5G06280, scpl18, APT5, AT3G52730, AT3G60200, AT3G29330, AT1G66480, ALE1, GAE6, KUF1, AT5G18037, ESE1, AT3G20640,
AT2G17590, GAE3, AT3G01920, AT1G61255, AT5G02430, ABCC4, AT2G27260, AT3G56050, AT5G44080, NAM, AT1G71170, GUN4, CHR24, AT5G14730, AT2G46730, BGAL16, AT2G45600, PUMP1, SHT, AT5G43190, FPF1, AT4G14270, AT4G16024, AT2G28690, AT5G25340,
AGP1, AT3G11470, AT5G16720, AT4G13270, AT4G02300, PAB5, AT4G11160, AT2G01275, AT1G76630, COW1, EMB2752, AT5G01715, AT1G04000, ABCG11, AT1G11100, FLA2, AT4G33060, APL, SCR, AT1G03910, EMB1303, E2F3, AT3G52870, LTPG2, AT4G15080,
AT4G01328, CalS7, WAKL2, PP2CA, AT1G66130, CIA2, UGT88A1, AT1G63980, MIOX2, AT2G38160, LINC4, KNAT1, AT3G54470, AT3G25700, RAB28, AT3G55780, AT2G40760, AT3G56130, AT2G44930, AT5G11550, EXPA12, AT5G19900, AT3G44400, HAL3A, SCO3,
AT5G54870, CYP86A7, HVA22J, TDT, PERK5, PBD2, AT3G25950, PLA-I{beta]2, CYP89A7, AT1G72010, AT3G08960, AT2G46995, AT5G27900, AT3G20015, XBAT32, AT5G61180, MAPKKK20, AT4G11790, AT1G10770, BRCA2(IV), SPDS2, ATHB13, AT2G27310, AT3G10530, MYC2,
AT4G14226, AT1G23170, GCH, AT3G04590, AT3G11420, DIN11, AT5G06260, RXF12, HON5, GLYI7, AT4G00890, AUF1, SIRANBP, AT4G12135, AT1G80580, MED22B, MYB112, AT5G02570, ROP9, CIB22, MIR447a, AT3G19480, TIFY7, AT3G09570, AT3G20160,
AT5G01542, AT1G21490, AT2G40960, MCM5, AT3G20820, AT3G13845, ELO3, AT2G22900, AT2G37950, AT3G48205, CRF7, GSTU14, CAX2, AT1G23037, CEL3, AT4G34310, AT2G04540, AT1G55890, AT2G15580, AT2G38240, AT5G07020, XIC, bZIP42, AT2G44925, AT3G09980,
EIF2, AT3G45310, AT2G34540, AT2G02061, AT2G45610, AT4G30620, IMS1, AT2G24020, BGAL5, AT5G64430, NUDT22, AT1G68580, AT1G67865, G3Pp4, AT2G39640, PSAD-1, AT1G76580, AT4G02090, AT3G17090, AT5G09850, AT3G45900, ORP1C, AT1G35420, AT2G19572, AT5G26830,
AT4G03100, AT5G51910, AT5G50450, MPK11, CYP81F4, AT5G43020, RBP47C', AT5G66770, AT5G05190, GDU3, DIC2, AT2G44255, FIP1, AT5G51930, AT1G63820, AT3G55390, AT2G48080, PDE331, MYB70, PAB3, AT2G24615, PRMT3, AT5G24600, AT1G21730, AT4G26680,
AT5G57710, AT5G23100, SUVH2, AT5G49350, AT5G20110, NRT2.5, ACD11, AT1G75420, AT1G35780, PIP3, AT1G79020, AT3G53075, CAT6, AT4G15810, MAX2, AT1G64430, MEE23, AT5G42720, PSBP-1, BAT1, AT1G53620, SADHU5-2, GASA5, AT3G58795, WRKY7,
AT1G09010, AT3G52260, AT5G24570, AT5G46430, HB6, AT1G32650, AT2G37600, CESA4, AT4G12050, AT1G51540, AT5G50360, AT3G61920, PARC6, PSD1, AT2G02570, AT3G58140, AT5G62770, 4CL5, IQD27, GATA2, AT1G29790, AT5G38830, AT5G47030, AT1G63550, EMB1135,
EMB2820, AT5G26960, AT3G22410, AT1G56220, MES9, AT3G19400, AT5G23700, ANTR2, BBX18, UMAMIT4, SPS2, AT4G22830, AT1G72790, GALS2, EDL3, DREB1A, AT1G32420, AT4G35750, GTE7, CYP81F2, AT4G34320, ROH1, TRX z, AT1G62290, AT5G55580,
AT4G22290, AT1G42430, IAR4, LTL1, AT2G25312, AT3G58610, COL5, PEN2, AT1G53330, GTL1, AT2G25130, AT5G66810, HB34, TAG1, AT5G66420, AT3G57740, AT5G48590, AT5G44570, AT4G18570, AT1G62370, AT3G14480, AT5G25940, AT3G50390, LRX3, AT1G75160,
AT5G66590, HB-1, AT1G74240, UGP3, AT1G12570, AT4G03824, AT2G24330, AT2G34820, AT1G12500, MYB77, AT4G35070, HMGB5, LRP1, RER1B, TBL37, AT4G01400, MIR845a, LUL3, AT2G42760, HB27, AT3G05545, AT2G38260, AT1G44125, TBL27, AT3G45230,
AMT2, TED4, ATAF1, AT5G25570, AT5G44170, AT2G01023, AT5G07650, AT4G20760, LAS, AT5G57290, AT1G01310, AT4G39952, MYB104, NAC083, AVA-P4, PPa6, FUS5, AT1G11380, HTH, PHT1;5, AT5G66440, AT1G72030, AT1G01990, MIR169b, FH4,
RSW10, AT1G73480, AT4G02425, AT5G08400, AT1G01980, AT1G30030, AT5G64820, AT5G05910, AT5G58575, AT1G21770, AT1G56190, AT4G35510, PRA1.E, EXPA16, SOM, MRH2, emb2735, GALS3, CYP71B21, AT1G10585, AT1G78110, AT1G18680, PP2-A15, ERF9, AT2G18400,
AT1G73550, AT4G40070, AT5G62370, ABCB15, ACC1, AT3G57540, AT3G54510, CRK27, AT1G63810, ELC-Like, AT5G25050, SBT5.4, COPT5, ABCB11, AT4G25433, AT4G37432, AZG1, AT3G26750, EFS, AT1G53760, AT5G41980, AT1G16445, TRM25, AT2G31920, AT2G01410,
DEAR3, AT5G51380, PUB26, NAC095, AT2G36950, ARC6, RDUF2, Cand6, NF-YC7, EIL3, DIN10, GATL5, PFK2, PPCK1, AT3G12030, AT3G50940, CRY3, AT5G26622, ACBP5, AT4G00870, AT1G20110, AT5G18525, AT5G53440, AT5G49555, AT3G44950,
UBP18, AT5G04970, FBA4, AT4G09630, PMSR1, AT3G60180, NEK3, AT1G31335, AT1G22882, PWP2, AT3G08680, NTRB, DAD1, AT2G41650, AT1G14330, ABCB29, RLP12, IBR10, AT3G44100, PLP3a, AT3G03170, AT3G59440, AT1G56500, XIF, AT4G15820,
AT2G38304, AT1G12850, AT2G47310, ARL1, ICK5, AT1G27670, SCA3, PHOS32, CTR1, CYP86B1, EDA8, AT3G53950, HAC1, AT1G45160, AT1G72800, AT3G49220, MAP70-1, AT2G04790, AT2G05790, AT5G17540, SUVR2, AT1G26200, MYB12, AT3G55430, AT1G75760,
AT4G13630, RBOHD, AT2G37580, AT1G30700, AT1G28090, HEC3, AT2G43480, FRL2, AT5G11310, AXR3, AT3G25160, LEW3, AT1G02060, ABCB9, LECRKA4.1, AT1G15140, PSAH-1, AT3G61660, MPK17, PAP9, RAP2.6, AT1G70470, AT5G15120, FLA8, FRA3,
AT1G53290, INT2, AT3G20460, CRF3, IPT8, AT1G70000, PYL4, TBL41, GEK1, LOH1, AT5G46910, AT2G01240, AT3G26775, AT1G49840, AT3G58760, RLP45, AT5G19110, SQE3, AT5G14690, AT3G18940, RP2, AT5G10770, AT5G61750, SWEETIE, AT2G20030,
AT1G09520, AT5G57070, AT5G16350, CW9, AT2G27180, AIL5, AT4G33160, AT2G24420, AT5G62280, ChiC, AT4G16790, ZAT7, AT4G37250, AT2G15690, C/VIF2, AT3G46370, AT2G14860, ROPGEF1, CYP735A2, AT4G32920, MEE12, AT1G12800, AT2G34010, PAE1, MYB108,
AT5G25990, AT5G49435, AT3G54390, CAO, AT4G13010, ESE2, AT2G02410, TAPX, RH36, AT1G64500, AT1G79420, AT1G16770, BGLU16, UMAMIT25, WRKY28, AT4G19970, AT3G03680, EBS5, MED9, PMSR2, HCF243, GSTU13, AT1G07473, AT1G68700, AT4G11211,
RAP2.9, AT1G79210, AT3G27880, AT1G59740, OPR3, SADHU1-3, NF-YC13, AT5G08540, AT3G57830, LFY, SAUR36, SPX4, AT3G22072, AT3G09630, NDL1, AT5G41765, AT4G37895, AT1G16630, AT5G24165, AT1G72810, AT1G67860, AT2G34590, XLG2, BXL3, AT3G22490,
AT5G65860, PMD1, AT2G14878, AT4G01130, AAP6, AT2G24255, RBP47C, AT5G37670, AT2G35075, PK1, AT2G45920, CDKD1;3, NUP1, GLR3.6, AT4G08850, AT4G12950, AT3G58450, AFH1, CYP89A9, AT3G19230, AT3G07120, GIS2, TIM, AT1G03580, AT2G41960,
AT1G71690, AT4G16070, CPD, AT3G20300, AT4G22030, HSK, AT5G03560, LSH1, YLS5, AT1G14730, AT1G79070, LIL3:2, AT3G02640, OFP16, ABCG32, AT2G45460, AT2G19180, AT5G01712, LTP, AT4G25320, AT5G03460, NAT7, PMEPCRF, AT2G45685, RLK902,
AT5G41170, AT4G38090, AT4G08740, CHX25, AT5G19930, AT4G31980, AT2G34810, AT5G41460, OSM34, AT1G33360, REF6, HSA32, DGK2, TINY2, HYD1, AT1G23390, ORA59, AT5G64230, ORA47, AT2G44600, AT3G25805, AT1G80450, CP1, AT1G12380, AT1G60380,
AT3G29776, AT4G01110, AT3G03350, CYP96A14P, AT5G06050, KAT3, AT1G55030, SPDS1, MES15, AT5G22340, AT4G31010, PUB29, AT1G14230, NTRA, AT4G01410, GATA4, BZR1, GlcNAc1pUT1, MKK5, AT1G02330, AT5G39535, GLIP5, AT1G54590, AT5G34854, AT1G08280,
AT5G16235, SQE2, AT3G52760, AT1G79245, AT5G17980, RRP41, ABCC6, AT1G03687, AT1G01970, AT4G28020, AT3G52710, AT2G39300, WRKY68, AT4G27530, AT4G02820, iqd21, AT2G46900, AT1G25530, AT1G18090, AT5G08770, AT5G65400, BRI1, AT2G44630, BAG5, HDG1,
PIP1;5, AT2G34355, AT2G44660, AT3G14067, AT3G53040, AT2G46060, AT1G59710, AT1G65130, AT4G10500, AT5G20370, GAI, GRP23, OTP43, NUDX23, PFC1, EXPB1, FLA1, AT5G11770, AT3G09060, AT4G07950, AT1G78620, AT3G55700, AT3G43660, NAC004, SLD5,
PHOT1, ABCG25, AT5G40720, AT4G39670, LAC2, AZG2, ADT5, AT2G17630, FBH4, ALKBH2, GTE8, HB5, AT5G11990, PME2, KNAT4, CRF1, AT2G01008, AT3G61310, LEA4-5, AT2G22080, SLP2, TRP1, AT2G20920, AT3G49900, HA4,
FtsHi1, AT2G43370, MIF3, CRF5, EDS16, AT4G21970, MKK4, LSH2, SHW1, PHT4;3, AT2G43800, AT1G02210, AT4G17840, AT3G47890, ERF10, AT3G48980, AT3G01450, AT1G26090, AT5G15060, KCS5, MIR161, CRD1, AT1G22550, AT3G42100, TIC,
AT2G42660, TT8, AT4G01730, AT5G59070, UMAMIT11, AT1G17310, AT5G40460, AT5G62560, NIT4, TLP8, CLE5, HSD6, MSR2, AT4G33440, AT5G38680, BBX12, RAB18, AT3G52860, AT3G56810, AT1G04425, AT5G23680, STT3A, BZIP61, AT1G67050, AT4G18650,
AT3G18050, AT1G79630, smB, SELT, EXO70C2, BEH3, GPT, HLS1, AT1G33450, AT2G02370, AT2G46930, AT4G32290, GCL1, AT2G22530, CSLC12, ERF2, AT3G46080, PUR2, AT1G75388, AT5G14450, AT5G32875, OTS2, AT3G02120, AT2G17033, AT3G59455,
AT5G45180, DFL1, AT1G43245, AT1G07135, RD22, AT1G11040, AT2G16200, AT1G63560, AT4G13720, AT3G19620, SWI3C, PDCB4, AT1G67700, AT3G61020, AT2G31018, AT3G20170, AT4G16750, AT5G08720, AT5G11620, GIP1, AT2G33006, EMB3144, TBL11, KAK, J20,
AT1G05020, CYP97A3, AT3G01630, UPM1, ERF4, AT1G19490, AT3G04050, SEC15B, ABCB2, NF-YB5, AT5G25440, AT4G01575, ASG1, EXP3, AT3G11690, AT3G13882, HB33, AT2G36220, AT3G17950, AT4G36530, NS1, AT3G19690, STI, DIT2.1, AT3G07522,
AGL39, AT4G12980, PPD1, AT1G04360, MUM2, AT4G38670, sks15, AT2G44940, WOX1, TET12, RLP51, AT1G30820, AT2G15440, HB22, JAZ12, AT5G13400, AT3G53630, AT3G61490, CCD7, AT5G58900, DUF7, AT5G63120, AT1G75890, AT4G24100, AT1G51310,
MGT5, AT3G10290, GSL1, AT3G21620, AT1G16510, GATL7, AT1G77550, AT5G62080, AT3G33103, AT2G35900, AT1G47271, AT1G48750, AT5G09620, ICK3, HSFB4, AT2G01690, AT4G25390, AT1G44960, AT5G60060, AT2G29670, EIF4B2, MKS1, RS2Z32, UBC20, PG1,
HSI2, MYB120, AT5G14230, AT1G05070, AT5G20120, AT3G19100, ftsh10, AT5G56980, SFC, AFH14, sks10, ABCB12, CRK18, AT2G20560, AT5G64320, AT5G51560, AT5G42405, AT5G65340, AT5G55040, AT2G41870, AT1G14340, GL3, AT5G27990, AT5G51610, TRM10,
ICK1, THY-1, LCR3, PAL2, AT3G23900, MBF1B, AT3G25870, LHT7, AT1G78310, AT3G53600, AT2G11350

Transcription factor: RRTF1 (AT4G34410)
